Relations of Homo sapiens NLRP9 in curated interaction databases, through Pathway Commons

NLRP9 interacts with ABCF3 (BioGRID) [PMID 26344197]; CAPZA1 (BioGRID) [PMID 26344197]; CIT (BioGRID) [PMID 31586073]; KIF14 (BioGRID) [PMID 31586073]; PRKAG2 (BioGRID) [PMID 31900314]; PSMD11 (BioGRID) [PMID 26344197]; PSMD12 (BioGRID) [PMID 26344197]; PSMD14 (BioGRID) [PMID 26344197].